Transcription factor: ZNF154 (zinc finger protein 154)
Species: Homo sapiens
Database: ChEA3 tissue library, lymphatic
Content: genes co-expressed with the factor in samples of this tissue

Co-expressed genes (300):
ZNF550, PARGP1, SLC71A3P, FAM238A, CASP8AP2, MRPS31P5, RP11-106M3.2, RP11-128B16.5, RP11-206L10.8, ZNF518A, ANOS2P, CCDC179, RP1-283E3.4, RP11-885B4.2, PGBD4P3, ENPP7P1, CHFR, CTD-2547E10.6, CTD-2313N18.7, SUZ12P1, RIOX1, DEFB109B, RP11-303G3.6, RP3-465N24.5, TEX21P,
CEP164P1, MIPEPP3, FDPSP7, POLR1HASP, HCG22, RP1-302G2.5, RP1-172N19.1, ZNF512, RP11-402G3.5, AC092835.2, RNASE11, RP11-123K3.4, ZNF718, FIGNL2, FUT4, SPDYE18, WASHC2FP, DCP1A, BMS1P2, PRIM2, TDH, PGAM2, MRPS31P4, RP11-508N22.9, HMGB3P20,
VPS11, WEE2, AC005779.2, RP11-15H20.8, CDIPTOSP, PFN1P4, CFAP99, AC007228.8, STPG4, NBPF1, BMS1P7, TRIM26BP, ALG1L2, CD99P1, OR7E126P, WASHC2EP, AC009120.3, TSSK1B, LRRC77P, RP11-69A21.2, HSFY2, TRIM17, LIAT1, JRK, AC130709.1,
CTB-161M19.2, RFX4, RP11-392E22.5, GS1-259H13.13, KIZ, RP11-252A24.2, RP11-475I24.9, TRPC5OS, SSUH2, TRGV1, ZC3H10, RP11-192I24.1, NBPF5P, ARMH4, FAM236A, EIF4ENIF1, RP11-343C2.9, RP11-111F5.5, BMS1P4, TTC36, RP11-643G16.4, H2BC1, RP11-73B2.6, ANKRD18CP, RP11-43F13.1,
AC131097.4, SUGT1P1, RP11-141C7.2, RPL7P42, SPNS1, THTPA, STARD5, RP4-614O4.11, AC007875.2, RP11-343C2.7, SMIM2, NKAPP1, ERICH6, IDSP1, RPL23AP53, CSNK1G1, LA16C-306E5.2, GNRHR, PFN1P8, RP11-505K9.4, RP5-937E21.8, RP11-141C7.5, SMURF2P1, BMS1P3, RP11-574K11.31,
TRGV2, LINC00680, RP11-795F19.5, RP11-346J10.2, NOL12, ZNF345, ZFP90, RP11-6B6.3, RP11-204M4.2, RP11-402G3.3, CTD-2666L21.1, AC068279.3, PDZK1P1, GFOD3P, ANTXRL, GAPDHS, UBE2Q2P1, MRPL35P3, AC096579.13, CATSPERZ, RP3-511B24.5, CXorf51B, CSPG4P11, DEFB109D, PPP1R2B,
RP11-574E24.3, ATE1OSP, ZNF337, TPTE, OR7E47P, PARG, LRRC37BP1, PDPK1, RPSAP41, DET1, CAPN3, CCDC200, SPDYE15, TUBA3C, KIF27, R3HDM2, HCG27, AC093642.5, AC005154.7, FGF11, AL450992.6, BCORP1, RP11-382B18.5, STRIP1, CROCCP2,
FER1L5, RP11-100G15.12, RP13-726E6.2, NEURL4, ANKRD20A5P, RP11-27I1.4, HAUS5, CST13P, CHMP4A, ZNF596, ERVK3-1, CCDC180, TMEM265, RP4-533D7.3, PDXDC2P, RP11-84A14.6, TUBA3E, AC006116.20, PAGE2B, UBE2Q2P2, ADAM6, SRP54-AS1, GPR79P, ZBTB45P1, RP11-453E17.3,
C16orf82, RP3-370M22.8, RP11-6L6.2, AP000304.12, OFD1P6Y, CSPG4P10, RP11-551L14.8, BBOF1, CCDC150P1, RP11-262H14.11, RP11-248C1.3, AF011889.5, RP13-33H18.1, RP5-1065J22.4, NR2E3, ESRRAP2, XX-FW81066F1.2, RNY4P13, PPP1R2, SPDYE1, CREB1, RP11-690I21.3, AC010547.9, SAPCD1, PIGBOS1,
ZNF839, SERGEF, CH17-478G19.2, CCL27, ADAM7, NUPR2, ADPRHL1, RP11-15B24.3, RP11-322N21.2, RASA4DP, UBE2Q2P11, PPP2R2D, PFN1P3, GS1-600G8.4, MS4A15, C20orf204, MRPL46, ZNF969P, RP11-407P15.1, H1-12P, AC004381.8, GOLGA8M, POM121L9P, IFT70B, RP11-763B22.3,
AC090958.5, TSGA10IP, AC213203.1, ACYP2, RPS21P4, PARP4P3, RP11-451G4.2, INCA1, RP11-645C24.4, FADD, PAIP2, RP11-986G18.3, POLDIP2, ZFTA, ALX3, RPL23AP87, SHQ1, MATN1, BAHD1, FAM86FP, PCBP2, GLUD1P6, SUGT1P3, RP1-37E16.12, HEATR4,
AP002884.2, E2F4, RP11-295P9.13, AGAP10P, OBI1, AC016582.2, RP11-756A22.7, SVIL2P, GLUD1P2, LASP1NB, ANKRD62P1, DNAJB13, SFTA3, PSPC1P1, GHRL, AC010980.2, BMS1, GTF2IP12, AC008132.13, KCNJ13, PDPK2P, ENPP7P4, TMEM191C, MDP1, ERCC4
